Compounds and their targets, DGIdb
Organism: Homo sapiens
Each line gives the genes, then the name.

KMT2A (JAX-CKB) -> MI-503
KMT2A (JAX-CKB); CREBBP (inhibitor; GuideToPharmacology); EP300 (inhibitor; GuideToPharmacology) -> I-CBP112
KMT5A (inhibitor; GuideToPharmacology) -> NAHUOIC ACID A
KMT5A (inhibitor; GuideToPharmacology); CDK4 (inhibitor; GuideToPharmacology); CDK2 (inhibitor; GuideToPharmacology) -> CDK4 INHIBITOR III
KMT5C (inhibitor; GuideToPharmacology); KMT5B (inhibitor; GuideToPharmacology) -> A-196
KRAS (CGI) -> BCL-2 INHIBITOR
KRAS (CIViC) -> ARS-853
KRAS (CIViC) -> MUC1-TARGETED PEPTIDE GO-203-2C
KRAS (CIViC) -> AMG511
KRAS (CIViC) -> KG5
KRAS (CIViC) -> RG5
KRAS (CIViC) -> FOLFOX-4 REGIMEN
KRAS (CIViC) -> G-573
KRAS (CIViC) -> MEK INHIBITOR GDC-0623
KRAS (CIViC); HLA-C (CIViC) -> THERAPEUTIC TUMOR INFILTRATING LYMPHOCYTES
KRAS (CIViC); PTEN (CIViC) -> PI3KBETA INHIBITOR AZD8186
KRAS (CIViC); PTPN11 (inhibitor; GuideToPharmacology) -> VOCIPROTAFIB
KRAS (PharmGKB); ERBB2 (PharmGKB) -> TAS-102
KRAS (TTD) -> CET KRAS ANTISENSE OLIGONUCLEOTIDE AZD4785
KRAS (inhibitor; CIViC, ChEMBL, GuideToPharmacology, PharmGKB) -> ADAGRASIB
KRAS (inhibitor; CIViC, GuideToPharmacology) -> ARS-1620
KRAS (inhibitor; CIViC, GuideToPharmacology) -> DIVARASIB
KRAS (inhibitor; ChEMBL) -> SOVAPREVIR
KRAS (inhibitor; ChEMBL) -> SIMEPREVIR SODIUM
KRAS (inhibitor; ChEMBL) -> FURAPREVIR
KRAS (inhibitor; ChEMBL) -> NARLAPREVIR
KRAS (inhibitor; ChEMBL) -> GLECAPREVIR
KRAS (inhibitor; ChEMBL) -> CILUPREVIR
KRAS (inhibitor; ChEMBL) -> VEDROPREVIR
KRAS (inhibitor; ChEMBL) -> DANOPREVIR
KRAS (inhibitor; ChEMBL); IFNL3 (FDA) -> PARITAPREVIR
KRAS (inhibitor; GuideToPharmacology) -> MRTX1133
KRAS (inhibitor; GuideToPharmacology) -> BI-0474
KRAS (inhibitor; GuideToPharmacology) -> FULZERASIB
KRAS (inhibitor; GuideToPharmacology) -> ASP2453
KRAS (inhibitor; GuideToPharmacology) -> COMPOUND 25 [PMID: 32023060]
KRAS (inhibitor; GuideToPharmacology) -> BI-2493
KRAS (inhibitor; GuideToPharmacology) -> LY3499446
KRAS (inhibitor; GuideToPharmacology) -> LUNA18
KRAS (inhibitor; GuideToPharmacology); MRGPRX2 (agonist; GuideToPharmacology) -> ERAS-5024
